Gene set: neuron (part 1 of 2)
Species: Homo sapiens
Database: Harmonizome dataset TISSUES Text-mining Tissue Protein Expression Evidence Scores
Description: A grayish or reddish granular cell with specialized processes that is the fundamental functional unit of nervous tissue. (BRENDA Tissue and Enzyme Source Ontology, BTO_0000938)
Set type: tissue
Association: protein-tissue associations from automated text-mining of biomedical literature
Measurement: association by text-mining

Genes (4346):
TH, NGF, BDNF, FOS, CHAT, TAC1, PVALB, CALB1, NPS, NPY, GDNF, TRPV1, CALB2, RBFOX3, GAD2, SST, CALCA, CASP3, NTF3, ACHE, MAP2, HCRT, MAPT, GFAP, SYP,
GNRH1, NES, GRIA1, CRH, SMN2, CDK5, DCX, GAL, GRIN2B, NGFR, GAD1, SMN1, CREB1, CNTF, PDYN, CCK, SOD2, ENO2, GRM1, CHRNA4, DBH, RELN, POMC, VIP, HTT,
NTS, MARCHF7, HTR1A, SLC17A6, CNR1, TRPA1, AKT1, NTF4, GRIN2A, OPRM1, JUN, SYN1, GABBR1, FGF2, CALM2, CALM3, CALM1, APP, GRM5, CA4, PRNP, GAP43, BAX, SLC17A7, SLC18A3,
GRIA4, SCN8A, ASCL1, TACR1, SHH, PSEN1, PENK, DECR1, AGRP, LEP, SLC1A2, GPHN, TARDBP, DRD2, MAP1B, PNMT, TPH1, MAP4, GRIA2, NDUFB11, INS, SEMA3A, P2RX3, TRH, NRTN,
DDC, DNTT, SLC18A2, ADCY2, TRPM8, NEFH, MAOB, GJD2, SCN3A, LRRK2, GRIK1, ADCYAP1, IGF1, CAMK2G, MECP2, SDF4, ISL1, SCN10A, HSPA4, HCN1, NCAM1, AVP, NTN1, NEFM, DNAH8,
ESR1, NOTCH1, SLC32A1, NRG1, PAX6, GRM2, MGAM, SLC1A3, SYT1, SLC6A4, HTR3A, GHRL, GSK3B, BCHE, KCNC1, BCS1L, KNG1, GDF5, PITX3, NEUROD1, OLIG2, BACE1, GLB1, NGB, MAG,
SLC6A1, IL1B, APOE, P2RX2, ASIC1, PORCN, MAPK8, SRC, LGALS4, AIF1, GLUL, TNF, KCNQ2, MNX1, RTN4R, CA1, POU4F1, NEUROG2, PNOC, CNTN2, ELAVL3, MBP, RTN4, HCN2, SLC17A8,
KCNA1, FUS, FGF1, GRP, ATXN1, MTOR, NEUROG1, REST, CARTPT, NSF, BCL2L1, EIF2AK3, IGKV1-17, KISS1R, RHO, PRKN, TP53, NR3C1, NAIP, GHRH, RPA3, TUBA1A, ATXN3, LEPR, GRIN2C,
CDH2, RAC1, RAC3, PICK1, ATF3, MAOA, ALS2, EIF4G2, PPP1R1B, CDC42, NLGN1, STAT3, BSN, SOD1, FMR1, MC4R, DLG4, STMN2, AR, PTGS2, PRL, DNM2, GRM4, KCNA2, HOMER1,
NPR1, HMOX1, ANK1, GUCY2C, NRCAM, L1CAM, PAFAH1B1, DBN1, CAT, TAP1, KISS1, CRHR1, FYN, PHF1, DCTN1, VSX2, AIFM1, ESR2, ARTN, CA13, ITPR1, GYPE, TBR1, DSCAM, TNR,
CASP9, SOX2, FN1, LMX1B, ASIC2, PARP1, RCVRN, ANK3, C9orf72, PTPRZ1, DPYSL2, SLC1A6, GLS, EPHB3, RAB3A, ADORA1, NRGN, INA, GRIA3, LMX1A, TRPV4, GRM7, SNAP23, ERBB4, TIMELESS,
CORT, RET, IL6, PTPA, RICTOR, GRIN2D, EPHA4, EN1, P2RX7, SNCA, PHOX2A, CGA, S100B, GLS2, MAPK3, KCNK9, FOSB, TRPV2, SLC6A2, KCNMA1, PTEN, CLN3, THY1, FEV, OXT,
YWHAQ, HDC, ARC, KCNQ3, KCNA4, NEFL, PTN, KARS1, FGF8, MYO5A, FGFR1, GPX1, DES, HCRTR1, BCL2L11, HDAC9, NR4A2, SIRT1, EGR1, NRP1, APBB1, GRIN1, FAAH, UCN, STX1A,
ASIC3, ROBO2, SCG2, CAST, CACNA1B, CACNA1A, TNC, NCAN, LHX3, GCG, TGFB1, OTX2, GPX4, BCL2, NRXN1, OPRL1, OMG, POU4F2, SCN1A, SPAST, KCNN3, NOS1, B3GAT1, TACR3, VLDLR,
VGF, TPH2, ATXN2, SLC1A1, CAMK2B, RYR1, NFASC, CASP8, CNTFR, GPX5, ATOH1, PSENEN, OPN4, NPC1, CARD17P, BECN1, HCN4, CBLN1, GALR2, SYT2, PCNA, CHGA, SNCAIP, P2RX4, HMOX2,
DISC1, GRID2, SNCB, SCN9A, PTCH1, NEUROD2, NKX2-2, PSPN, DLX1, NFKBIZ, TRNAU1AP, CAMK4, GRM6, KIF1A, PTPN11, NOS3, ELAVL2, AMPH, TSPO, TRPM1, PINK1, PPY, ALB, ICAM5, SOX1,
PANX1, DPYSL3, PLAT, VAMP2, TRPV3, GJA1, ITPR3, EDA, NDN, CAMK2A, SLC8A1, STXBP1, PSEN2, PPP1R9B, PYY, LHB, SOX10, GRIP1, ABAT, KCNC2, DNM1L, DLG3, MRAP, ELAVL4, MUSK,
FOXP2, NLGN2, GHSR, ADORA2A, CCKAR, H3-3B, H3-3A, HES5, H3-7, DLG1, GCH1, ACTG1, GALR1, VAPA, UNC13A, SHANK3, MYEF2, RBM10, SCN2A, ACTB, INSR, DCC, GRB2, LRP8, CXCL12,
CACNA1H, PARK7, LHX6, NUMB, EMX1, SEMA3F, LINGO1, MARCKS, PTPRD, GALC, DMD, MEA1, FOXG1, SORT1, CTSB, KCNJ11, NTRK2, GRN, PPP1R12A, ALPP, CHGB, SLC16A7, CD44, NRP2, AQP4,
PLA2G1B, NTRK1, TSC2, GALP, FEZF2, LDLR, ATXN7, PTPN12, F2RL1, GLI1, PTF1A, MDK, HPCA, SIM1, TF, NOG, POU3F2, CTSD, EFNA5, ATP2B2, KCNJ12, BMP4, KCNC4, UBE3A, HSPA8,
SV2A, STAU1, TACR2, HEXA, UNC13B, ADA, CCKBR, FABP7, P2RX1, TRPC1, RLN3, GAPDH, LSAMP, TMTC1, KCNJ10, TYRO3, COMT, TRPC5, APLP1, ALPL, GPR162, NPFF, TRPC3, SYN3, ALPG,
DDX20, DAG1, DLL1, WNT1, CX3CR1, SNAP25, DBX1, NR3C2, APAF1, CASK, SNAP91, NFE2L2, CLOCK, MRGPRD, EIF2S1, CNTNAP1, CNOT2, CREBBP, DRD1, GAST, COA8, EPHB2, PLXNA4, SERPINE2, SCGN,
MME, UBB, FTL, PPT1, NPPA, CRX, DAD1, MT3, AGER, CLN6, CUX2, TJP1, ADAM10, MAPK14, FIG4, CCND1, APLP2, MFN2, TXN, ATM, DPP6, EPOR, CDK5R1, OXTR, SHANK1,
CHMP2B, XIAP, FTH1, TRPC7, SIRT2, ELANE, RGS7, FXN, ROBO1, KCNA6, GSX2, NCS1, CBS, FAT1, IARS1, SEPTIN5, ACP3, MYT1L, PCDH11X, PPARG, HIF1A, DPYSL5, HTR2C, DNAJB1, NEUROD4,
SHANK2, ABCC8, CNGA2, KCNK4, KLF10, RGS7BP, PCDH11Y, LYPLA1, NEO1, JAK2, ROBO3, TRPC4, DDIT3, DTNA, PRLH, ATOH7, ADNP, NKX2-1, FGFR2, PAX2, CNP, SNAPIN, TNFRSF1A, KCNJ9, NDEL1,
UBC, CTF1, DNAJC5, ANXA5, CA2, CABP1, PTPN3, LMNB1, MMP9, PLEK, SACS, DNM1, SATB2, NYX, CLN8, KCNQ5, SUCLG2, VCP, MAP3K12, TFRC, KCNJ2, SYN2, GEMIN5, CLN5, PROX1,
SRR, HAP1, DYNC1H1, CPEB1, SMO, MC3R, WNT3A, KIF5A, PDE10A, MFN1, CAMKK2, CX3CL1, HRH1, SLC12A5, RHOT1, SLC8A2, CSN3, NOL3, RPS27A, GPER1, HRH3, KIF17, LGI1, GFRA1, SNCG,
MECOM, NLGN3, CSPG5, TECTA, NAV1, COX5A, CEND1, VEGFA, SH3GL2, EN2, CA3, CRMP1, CTSS, CELSR3, GEMIN6, KCNB2, CDNF, CTNND2, GRIK4, NMNAT1, LAMB2, CACNA1G, DSE, CRHR2, MAP1A,
CCL2, HCN3, PPFIA3, UNC5C, LIFR, CALR, GABARAP, MOG, NEUROD6, HSP90AA1, PPFIA1, SLC24A1, PER2, TPP1, SYNPR, ANOS1, PROK2, NPAS4, PTH2, HSF1, MAPK9, CYP46A1, IAPP, TLX3, OPRK1,
RAPSN, CAV2, KCNJ3, RCOR1, RNASEH2A, SPTBN4, KCNK2, KCNK18, TAMALIN, SPG7, CDK4, DYRK1A, ATL1, NCSTN, DLX5, PLXNA1, SQSTM1, SAR1A, SRPX2, NRN1, SLC17A5, UCP2, FUT4, SCN4A, RPS6KB1,
OTX1, KCNJ4, PAX3, RAP2B, EZR, NECTIN1, FSCN1, CSN1S1, SOX11, KCNK10, FASLG, GSTA4, CASP6, VIM, RAB1B, PACSIN1, GSTA2, ACE, CA14, MANF, SYNJ1, SLC1A7, GNAQ, EFNB3, PLXNA3,
ARF3, BCL11B, ATF4, EPO, NANOG, ADRA2A, MAP3K13, EDNRB, FOXD3, NTSR1, VSX1, CAV1, ATP13A2, GSTA3, HMGB1, OLIG1, HAND2, NEDD4, PLG, IGLL5, MAP3K11, GLUD2, CNGA3, VAMP1, CRYGD,
ELAVL1, GSTA1, SV2B, BCAN, DICER1, MEF2D, ARRB1, EMX2, GRM8, DRD3, GNB5, TGFB2, SLC30A3, ATG7, KIDINS220, SHC3, SYT4, SYT3, CXCR4, SLC2A1, CASP2, TAT, FOXN4, LIMK1, HTRA2,
ST8SIA2, EGFR, NSG1, SOCS3, BMP7, CRYAB, HDAC2, HDAC1, NT5E, BSCL2, EFNB1, SETX, TOR1A, BMP2, CPE, DTNBP1, ARHGEF28, NALCN, DNAH14, DNAH12, LRRTM2, CNTN6, STAU2, HDAC6, MCHR1,
SYT7, UBE2K, STRAP, TPM1, EPHA5, HNRNPA1, EPM2A, GJC1, ERBB3, PFN2, BANF1, RXFP3, ADCY8, ARF6, ERVW-1, PTGDS, GEMIN7, UTS2, LHX1, ZHX2, ARHGEF9, GCDH, KIF5B, SRF, DNAH9,
GUK1, SLC11A2, KCNQ4, SLC16A2, GEMIN4, PPIF, GRIN3A, ASTN1, KIRREL2, P2RY2, KIF5C, DST, PSAP, NUCB2, XBP1, RORA, NFKBIA, PFN1, SCN1B, IDE, CADM1, MC1R, PDE4A, NRL, POU4F3,
NT5C1A, GLI3, NPC2, RBFOX1, PAM, HSPB8, EBF1, RDX, TRPM7, GLP1R, UBQLN2, LHX2, SORL1, GNA11, PLCB4, CTSC, PTK7, GNA15, FLNA, LBX1, NELL2, CNGA4, CD68, RGS11, STRN,
FOXA2, SCN11A, TRPC6, IGHMBP2, MSN, COIL, ANK2, DBI, TFAM, FGF14, EPHB1, NF1, OPTN, RPH3A, RPS6KA5, RGS4, DENR, LRPAP1, OPA1, EGR3, E2F1, ENO1, KIF3A, TLR4, PRIMA1,
UBE2S, RIPK4, TARP, PRND, DNAH5, OLIG3, PRSS12, NTM, SDC3, EFNB2, PCP2, GPR179, HSPB1, RGS9BP, CD4, PTBP1, SLC1A5, PSMC6, ATG5, CPLX1, GJB1, FXR2, SDC2, MGLL, SEMG1,
GCLC, SOX3, LHX5, EPHA3, RAB8A, LDB1, GUCY2D, RIMS1, BHLHE22, PROM1, MAP3K5, SP8, HRAS, GIT1, EFNA2, ITGAM, EFNA3, IGF1R, ANO2, HPCAL1, GJB2, EDN3, PQBP1, KCNAB1, HLA-B,
PTPRF, CPEB3, ZIC1, GLG1, B4GALNT1, MARK2, NOS2, FKTN, HSD11B2, PER1, EEF2, PLP1, HCRTR2, HOMER2, SIX3, DNMT1, STAT1, NHLRC1, SMPD2, LGALS1, NSMF, FKBP1A, CD200, ISL2, RND2,
ARPP21, MEF2C, CLSTN1, NRF1, CST3, POU3F3, REN, PPP4C, MYO7A, CAPN15, VIPR1, GNRHR, GSR, PC, SSTR2, ELP1, CUX1, PKN1, NFATC4, UNC5A, HSPA1A, ITGA2, NPTX2, CLU, SLC6A3,
REEP1, APOD, FOXO1, FZD1, PNPLA6, NTRK3, MBTPS1, FURIN, KLF4, TNFRSF19, DAO, GARS1, HRK, GALR3, EPHA7, NPTX1, VDAC1, GBA1, PLXNB1, TAC3, GJB6, FGF20, FOXP1, GNRH2, CCR2,
TRIM37, TNFRSF1B, TNS1, FRS2, APH1A, SYNPO, SIRT5, WNT5A, RHEB, STOM, SNN, CDK2, RCAN1, LHX8, DIABLO, HNRNPC, IL1A, RBPJ, SEMA3E, HNRNPDL, CC2D1A, PTGER4, APBA2, NOVA1, CNGB1,
ODC1, PANX2, CDH8, ARRB2, PARD6A, RB1, CXCL10, GPR37, ASPA, GATA2, CREM, ITPKA, SIRT3, CHRM2, CNTNAP2, GFRA2, EGR4, ERN1, EPB41L1, SLC25A27, SPTAN1, ST8SIA4, LOX, TRPM5, RYR3,
ADRA2C, SPTBN2, VPS54, GCK, EBF2, SEMA6A, MAP6, OXR1, UNC13C, TUBG1, SERPINB1, SCG5, SRRM1, TSC1, CTBP2, ALLC, SPAG9, GABRA4, MAP2K4, RAC2, HTR5A, ATP2B1, PVR, EDN1, MYOD1,
CP, SEMA3C, PGR, PNMA2, UNC80, HSPA5, ADM, PTH2R, UCN2, ARX, CA12, FXYD1, ATF6, RUNX1, HNMT, FEZ1, CHRM1, KLF7, DRD4, MRGPRX1, KATNA1, MMP2, PISD, SLC25A12, CBLN2,
MAGI2, RASGRF1, PLXND1, AGPS, SARM1, KCNJ14, SLC38A1, FST, GRIN3B, UTRN, AVPR2, SIRT6, OTP, SPON1, HNRNPA2B1, BARHL1, TGFB3, MTMR2, CASP7, SMPD1, CTTN, MEF2A, IL1RAPL1, ZDHHC17, TRAK2,
CDH4, CCR5, PTGS1, SULT2A1, SIRT4, MPZ, F2R, EEF1A1, ACO2, KCNJ5, KCNJ8, VSNL1, TIAM1, IFT122, GEMIN8, PDGFB, GNAT3, SIRT7, HK1, CDH19, SLC5A7, CDH7, CDKN1B, PAK1, BNIP3,
PMP22, LMTK1, CPT1C, ACAN, CABIN1, TGOLN2, CANX, PFN4, RYK, CHRM4, EIF4E, SCRT1, ATP2B3, SEMA4D, LPAR2, KIF1B, REXO2, GDAP1, CDKL5, STX1B, AHSG, GRIK2, RPA4, PXN, PTBP2,
LAMP1, VCAN, ARNT2, TRPM4, REM2, BMP6, PREP, CDK1, PLCG1, IL1R1, EHMT1, MLN, BICD2, SYBU, MAPK10, OR13H1, SOX14, GSN, BAIAP2, ALOX5, SUMO3, MDGA1, BAG1, NEDD4L, MMUT,
AKAP1, COL25A1, STX3, NDFIP1, ZFYVE27, ADAM17, PTK2B, LRRC7, NAGLU, CADM3, GBX2, TTR, RPIA, PCLO, ENDOG, NMUR2, DPYSL4, PTS, ST13, CACNA1F, CD34, CDKN1A, ALDH5A1, PPP1CA, RELA,
UBQLN1, LRCH4, VANGL2, GABRD, METTL13, DVL1, APBB2, RPS6, TAAR1, FKBP4, IGF2, ADCY1, XPO1, PPP2CA, ACTL6A, JUND, RGS2, NEXN, FLOT1, NAV2, RTN4RL1, STX4, SRGAP3, UNC5B, CPLX2,
UCN3, HES3, FMN1, PRKAR2B, ERC1, KCNC3, ADCY3, HRH2, AFDN, SGPL1, RNF19A, PLK2, ULK1, SV2C, ATCAY, PROKR2, EGR2, KLHL1, RYR2, CDKN1C, POLG, EEA1, KAT5, ADRB2, NFAT5,
SUMO2, TWNK, CAV3, ATF2, SLC12A7, ACTN2, PABPC1, RGS6, AGTPBP1, ID2, SAG, MAPK1, GRK2, HOXB1, NMU, MCF2, DNAJC6, KIFAP3, ANO1, PLAAT5, MSX1, ATP7A, HPRT1, GOT2, KCNT2,
DCLK1, POU3F4, PI3, ICAM1, PPA2, EDNRA, SLC12A1, CHRNA7, RAPH1, SOCS2, NIPA1, ATP1A3, RAMP1, APEH, PAX7, PRKG1, FGF5, LHX4, EPS15, GSX1, BBS2, WNT7A, HGFAC, AP2M1, CCND2,
CLIP1, ATIC, HBEGF, BBS4, PHGDH, DHCR24, RFX1, KCNK13, UBE4B, VASP, EPB41, OGG1, KEAP1, IGF2BP1, ERBB2, GAN, DDIT4, SSTR1, GPM6A, PLA2G4A, OGT, MET, KCNJ16, RTN1, NCALD,
RTN4RL2, HDAC4, EEF2K, SGK1, RS1, CD59, STRN4, ADAP1, PPEF1, CFD, NMB, HAPLN4, HTR4, CBLN3, MAPK8IP3, PRKD1, NPAT, SLC12A6, CNTN1, GLRA3, IRF6, AGTR1, CCL3, GDA, ANXA2,
NDE1, SNPH, NKX6-2, NETO1, BOC, CRTC1, ATP11A, AGT, KIF2A, STIM1, SPTB, PPP1CB, MYBPC1, MYLK, LXN, PDE5A, H2AX, GAS7, ECEL1, IRS2, MYCBP2, SEMA6C, JAG2, VPS35, MED12,
KDM1A, DGCR8, PRKCI, ANG, DPP10, SYVN1, IL1RN, RACK1, GLI2, EEF1A1P6, RPS6KA1, DEAF1, G6PD, BMPR2, MLNR, UCP1, PRKCG, DNER, NRXN3, NR5A1, NUMBL, DYNLL1, MSTO1, RLBP1, SIK1,
DNMT3B, GDPD5, FGFR3, GNPTAB, DGKZ, RND1, PCSK2, ABCA1, FGF9, OCLN, NR2E3, RGS8, AP1M2, ATP6AP1, BBC3, PRDX2, PRMT8, SRSF2, PTPRB, GLP2R, STK11, ARSA, TGS1, HOXA2, SEMA7A,
PDSS1, ADRA1D, TTBK1, LAMP2, STK38, DKK1, CAMP, AANAT, TLE1, PTMS, DNM3, KCNN2, PPP1R17, ADK, MAP1LC3B, OGDH, CYGB, CRY1, MAP2K1, NPY5R, RAP1GAP, KIAA0319, GPRIN1, PROS1, DCDC2,
SCN2B, SLC8A3, NCK1, CAPNS1, PPP3CA, RIPK1, CBLN4, RGS9, SHC1, POLDIP3, SYNM, CNIH2, CTNS, NPW, GRPR, RTN3, KIRREL3, CHRFAM7A, MYO10, SP6, PPP3CC, REL, LRRTM1, DLGAP1, ELL,
GRID2IP, CGB7, SIAH1, STC1, KHSRP, TMEM11, ARFGEF2, FLRT3, ENTPD5, LAP3, CGB5, GMFB, EIF4EBP1, PEBP1, CD200R1, IRS1, SYT6, JAG1, RASA1, CTBS, NLE1, SP1, NEU3, STIP1, INSM1,
SLC6A15, HES1, FZD3, NRXN2, PLXNB2, YWHAH, TRPM3, KMO, HYOU1, CPLX3, CRYZ, CDK5R2, PCP4, HNF4A, PLAU, RAB8B, ZDHHC8, MAPK8IP1, PON1, GABRA6, FOLH1, STX8, PSIP1, ASS1, KIF13B,
STOML3, H4C3, H4C2, H4C1, H4C6, H4C5, H4C4, H4C12, H4C11, H4C9, H4C8, H4C15, FBXO17, H4C14, GUSB, TRIM3, ROCK1, H4C13, ATF5, RD3, H4C16, KCNK3, RGMA, NPPC, GADD45A,
ALG10, CSTB, PDE2A, TFAP2A, CGB3, MAGED1, SH3RF1, PTPRS, LHX9, HSPA9, CGB8, CST7, LATS1, ZNF512B, ZNF503, RUNX3, PCSK1N, ARHGAP18, CALCRL, EPS8, APBA3, PRDX5, AHR, JMJD6, GFRA3,
EMG1, GOT1, KCNQ1, PPP1CC, EPB41L2, INCA1, TULP1, SIGMAR1, CSPG4, UGCG, HEXB, STMN3, DOCK1, LIN7A, CUL3, HDAC5, HES6, SIRPA, AFG3L2, MPO, VAMP3, NPFFR1, CDH23, CXCR2, HDAC3,
BTG2, ETV4, MYO6, TOP2B, RGPD3, TLR3, NPEPPS, CRK, TLR2, UBA52, CABP5, GPR17, KCNIP4, PSD, KALRN, XRCC6, TYR, LTF, PPP2R2B, ABHD6, TIAM2, TRIP10, RRAS, PALM, MDM2,
NXPH1, P4HB, ZIC2, GCN1, SLC10A4, PLXNA2, PTGES, DSCAML1, KIF3C, SOX9, CTNNA2, NEGR1, AQR, BICDL1, ACKR1, EFHC1, SKAP2, XPNPEP1, STARD13, AGA, STON2, DNAAF4, DCTN2, CYSLTR1, NPAS1,
SMAD4, RAB2A, PDE6B, CLSTN3, HELT, AACS, P2RY6, AP2B1, CD177, SLITRK1, CAPN2, KCNA5, MYCN, LMO4, DRAXIN, DUSP1, TAF15, NBEA, GPR176, DAP, RABEP1, BEX2, FGF13, TTL, KCNJ6,
CHST15, KIF4A, GLRA2, PIN1, EPN1, MFSD8, NPTXR, GPR6, CCNB1, PIEZO2, SYNGAP1, TBC1D24, CRADD, IL10, CLSTN2, TXNL4B, NGEF, GABRA1, NOTCH4, NLGN4X, C5AR1, CASR, NLRP12, SEPTIN7, PPP5C,
PIK3C3, RAB3B, UBE2H, RHOQ, GATA3, ITM2B, APBA1, PKM, TENM2, SIM2, NMNAT2, SMARCA2, SLC2A2, ESPN, CDKN2A, GLRA1, PPP2CB, CXXC5, STIM2, IRX6, FLOT2, CIB1, TUB, PTPRR, SRY,
MRTFA, QPCT, RANBP2, C1QB, PPP3CB, GABRA5, PLCB1, NEUROG3, NHLH2, BEX1, NAPEPLD, SLC38A5, KIF23, SARS1, CC2D1B, MAPRE3, MIF, CREBZF, OPHN1, NMS, NOTCH3, SEBOX, AMIGO1, CHRM3, CAMK1,
ARHGEF7, MPIG6B, DOC2B, RAPGEF3, MRGPRE, HTR1F, LYNX1, SNED1, CIC, TXNDC9, PYGL, RPS6KA3, SOX5, PHYHIP, TNFSF10, TFIP11, YY1, HAPLN1, MMP3, FOSL1, DUSP6, SKOR2, ITSN1, MRGPRX2, MPST,
FOXO3, PLA2G6, ANKRD23, PPP6C, PER3, ITGB1, MGAT5, NAPA, TDP1, AQP1, PCNT, MDGA2, ANXA7, VEGFB, GPC1, PDE1C, KCNH5, TEK, GCLM, PTPN1, CTSA, KIFC2, SMAD2, PYGB, CALY,
POMGNT1, ELP3, WAS, NPY2R, RIN1, CNGB3, NRDC, CDH6, LRRC4, CCL5, P2RY1, USP14, GRM3, PYGM, UNG, NXF5, ERI3, BARHL2, VIPR2, NOTCH2, ADGRB1, RARS1, ARHGAP32, DAGLA, KCTD12,
GAS1, BDKRB2, APPL1, DGKB, MMD, DOCK3, EGFLAM, AGO2, DBX2, PRDX1, SERF1A, SERF1B, DNMT3A, SCN7A, SYT5, TUBA1C, BASP1, HTR2A, PRDX3, HOXA1, ARHGEF12, AGAP2, XPA, AVIL, RHOB,
MCM8, PDGFRA, SERPINE1, GLUD1, NNAT, ATRX, KIF3B, PGK1, CHD7, DLX6, SP4, MYD88, PPARA, CTRL, CUL1, NRG2, SLC7A11, KCNH6, APTX, CD47, AKAP7, PLEKHG4, SCRG1, DOCK7, PCSK1,
PPIA, ENTPD2, HMGCR, SRGAP2, M6PR, PLD2, FEZF1, PMCH, CXCL1, CABP4, NPAS3, SLC30A1, PITX2, CRY2, TSN, AQP9, CTNND1, TENM1, CEBPD, SVOP, RORB, SLC24A4, SPRR1A, F2, AKR1B1,
NPHP4, FRY, NXN, TRA2B, CADPS, TPSG1, CDR2, ATP2A2, CPN1, COBL, TCEA1, MYOG, STK25, APLNR, PHLPP1, SSTR4, UBA1, ECE1, CDKN2D, BHLHE23, SRSF9, NPTN, SELENOS, MARK3, FBLL1,
IFNA1, ATP4A, AXL, CKB, ADAM23, CPSF4, NQO1, CSNK2A1, NPBWR1, NPHS1, DTNB, CDH9, EIF6, RPGRIP1, FLT1, SREBF2, BICD1, GPR55, RAB27A, ROCK2, ADAR, CYFIP1, ATP12A, NEXMIF, PDE1A,
SLC16A4, RAB3C, DDX19B, NTNG2, NOTCH2NLA, TLX1, ADRB1, UBE2I, PRMT5, EOMES, AXIN1, COPA, CLEC10A, ABCA2, BIRC2, FCN3, PCLAF, IL2, PGF, CTSL, PRDX6, EEF1A2, RIMS2, RGS20, LGI3,
SMARCA4, NOTUM, CCDC88A, PLS3, ZBTB18, CRCP, CSK, COX4I1, PCDH15, PDE1B, KCNIP3, PPP3R1, PDE4B, GAS6, CSAD, CELSR2, AKAP13, ABCE1, AGO1, BACE2, HNRNPR, SLITRK6, KCNH1, VAPB, HSD3B1,
CTCF, FERD3L, MAZ, RND3, ALDH1A1, TRHDE, KLHL2, PAF1, TNFRSF21, GLE1, SEZ6, LEO1, H1-1, BCAT2, PRLR, GABPB1, UNC5D, MAP4K4, ARL13B, NKX1-1, TUBB, RAPGEF4, TPPP, RAB1A, GABARAPL1,
MATN3, CACNA2D2, YKT6, STMN1, CAPS2, JAK1, MAPK7, CADM4, HSD17B10, EFS, HSP90B1, LRP2, GMNN, SORCS2, SPIRE2, SLC16A3, GNGT2, MAP1S, ANP32A, WNT7B, FGF10, LGALS3, IGBP1, IFNB1, KCNB1,
GPSM1, BEAN1, RGS19, KDM5C, SPOCK1, MYF5, EIF4G1, BEST1, PLXNC1, DAXX, FGFR4, VEZF1, SLC2A8, CNTLN, CD46, SEMA4F, PAH, AMIGO3, FGF4, TIA1, ADGRL2, SGSH, CHKA, HUWE1, FFAR1,
PTPRA, PRKDC, S100A1, SLC38A2, TRAK1, CLCA4, SLC24A3, SLC33A1, TUBB2B, CLCN3, SERPINA2, GFI1, KDR, NR2E1, SYT9, DLST, NINJ1, NETO2, CHPF, DDN, MN1, MGP, YWHAE, NXF1, SYNGR3,
WNT3, KIF11, SNX14, ZFYVE26, CHL1, EDDM3B, AADAT, HIP1, NTSR2, TXN2, BSX, RGS14, SEMA5B, MB, RAB29, ADRA2B, SULT2B1, CLEC3A, CHRD, RRN3, GIPC1, CXCR3, MSI1, GNS, PRDM8
